# intracellular sodium activated potassium channel activity (GO:0005228)

Organism: Mus musculus
Source: miEAA, GO Annotations indirect mature

microRNAs (6):
mmu-miR-763 mmu-miR-1894-5p mmu-miR-1190 mmu-miR-3971 mmu-miR-301b-3p mmu-miR-136-5p
